Regulator: Hnrnpab (heterogeneous nuclear ribonucleoprotein A/B)
Species: Mus musculus
Database: RegNetwork

Targets (7):
Rara, Pou5f1, Eed, Prkce, Tfcp2l1, Ywhae, Dmrt2
